Gene group: Small subunit mitochondrial ribosomal proteins (MRPS)
Species: Homo sapiens
Database: HGNC gene groups
Description: References: PMID:11279123.
Identifier: HGNC group 1996
Parent terms: subgroup of Mitochondrial ribosomal proteins (MRP)

Members (25):
MRPS23, MRPS17, MRPS35, MRPS16, AURKAIP1, MRPS34, MRPS31, MRPS28, MRPS21, MRPS10, MRPS18B, MRPS12, MRPS2, MRPS33, PTCD3, CHCHD1, MRPS15, MRPS18C, MRPS24, MRPS11, MRPS22, MRPS14, MRPS26, MRPS27, MRPS25
